Organism: Homo sapiens
Source: Enrichr library Rummagene transcription factors
Set type: gene sets mined from supplementary tables of open-access papers
Resource: https://rummagene.com/

Genes (108):
- ABHD14B (abhydrolase domain containing 14B)
- ACACB (acetyl-CoA carboxylase beta)
- ACSL6 (acyl-CoA synthetase long chain family member 6)
- AGAP2 (ArfGAP with GTPase domain, ankyrin repeat and PH domain 2)
- AK5 (adenylate kinase 5)
- AKTIP (AKT interacting protein)
- ANK3 (ankyrin 3)
- ANKZF1 (ankyrin repeat and zinc finger peptidyl tRNA hydrolase 1)
- ARHGAP15 (Rho GTPase activating protein 15)
- ATIC (5-aminoimidazole-4-carboxamide ribonucleotide formyltransferase/IMP cyclohydrolase)
- BCR (BCR activator of RhoGEF and GTPase)
- BICDL1 (BICD family like cargo adaptor 1)
- CD38 (CD38 molecule)
- CENPK (centromere protein K)
- CEP120 (centrosomal protein 120)
- COBLL1 (cordon-bleu WH2 repeat protein like 1)
- COMMD6 (COMM domain containing 6)
- COX7C (cytochrome c oxidase subunit 7C)
- CTLA4 (cytotoxic T-lymphocyte associated protein 4)
- DDX11 (DEAD/H-box helicase 11)
- DDX11L8 (DEAD/H-box helicase 11 like 8 (pseudogene))
- DDX12P (DEAD/H-box helicase 12, pseudogene)
- DENND5B (DENN domain containing 5B)
- DHRS13 (dehydrogenase/reductase 13)
- DNMT3A (DNA methyltransferase 3 alpha)
- DPH5 (diphthamide biosynthesis 5)
- DPP4 (dipeptidyl peptidase 4)
- DZIP3 (DAZ interacting zinc finger protein 3)
- EXOG (exo/endonuclease G)
- FAM117A (family with sequence similarity 117 member A)
- FBXL16 (F-box and leucine rich repeat protein 16)
- FBXW4 (F-box and WD repeat domain containing 4)
- FCGBP (Fc gamma binding protein)
- FLT3LG (fms related receptor tyrosine kinase 3 ligand)
- FOXO1 (forkhead box O1)
- GPR180 (G protein-coupled receptor 180)
- GPRASP1 (G protein-coupled receptor associated sorting protein 1)
- GRAMD1A (GRAM domain containing 1A)
- GRAP (GRB2 related adaptor protein)
- GRAPL (GRB2 related adaptor protein like)
- GZMK (granzyme K)
- HABP4 (hyaluronan binding protein 4)
- HADH (hydroxyacyl-CoA dehydrogenase)
- HAUS5 (HAUS augmin like complex subunit 5)
- HOOK1 (hook microtubule tethering protein 1)
- HPCAL4 (hippocalcin like 4)
- INPP5E (inositol polyphosphate-5-phosphatase E)
- KCTD7 (potassium channel tetramerization domain containing 7)
- KLHL14 (kelch like family member 14)
- LAT (linker for activation of T cells)
- LMO7 (LIM domain 7)
- LRATD2 (LRAT domain containing 2)
- LRIG1 (leucine rich repeats and immunoglobulin like domains 1)
- LYRM7 (LYR motif containing 7)
- MFGE8 (milk fat globule EGF and factor V/VIII domain containing)
- MYO19 (myosin XIX)
- NLGN2 (neuroligin 2)
- NOG (noggin)
- NPDC1 (neural proliferation, differentiation and control 1)
- NPHP3 (nephrocystin 3)
- NSG1 (neuronal vesicle trafficking associated 1)
- NT5E (5'-nucleotidase ecto)
- OCIAD2 (OCIA domain containing 2)
- OSBPL10 (oxysterol binding protein like 10)
- OXCT1 (3-oxoacid CoA-transferase 1)
- P2RY10 (P2Y receptor family member 10)
- PCYT2 (phosphate cytidylyltransferase 2, ethanolamine)
- PLCD1 (phospholipase C delta 1)
- PLEKHG4 (pleckstrin homology and RhoGEF domain containing G4)
- PLXNA1 (plexin A1)
- POU6F1 (POU class 6 homeobox 1)
- PRPF39 (pre-mRNA processing factor 39)
- RABL2A (RAB, member of RAS oncogene family like 2A)
- RABL2B (RAB, member of RAS oncogene family like 2B)
- REX1BD (required for excision 1-B domain containing)
- RPL36A (ribosomal protein L36a)
- RPL36AL (ribosomal protein L36a like)
- SEPHS1 (selenophosphate synthetase 1)
- SETD1A (SET domain containing 1A, histone lysine methyltransferase)
- SH3YL1 (SH3 and SYLF domain containing 1)
- SIRPB1 (signal regulatory protein beta 1)
- SIRPG (signal regulatory protein gamma)
- SKAP1 (src kinase associated phosphoprotein 1)
- SLAMF1 (signaling lymphocytic activation molecule family member 1)
- SLC39A8 (solute carrier family 39 member 8)
- SLC5A6 (solute carrier family 5 member 6)
- SMYD5 (SMYD family member 5)
- SNED1 (sushi, nidogen and EGF like domains 1)
- SNRPA1 (small nuclear ribonucleoprotein polypeptide A')
- SORBS3 (sorbin and SH3 domain containing 3)
- TCEA3 (transcription elongation factor A3)
- TCOF1 (treacle ribosome biogenesis factor 1)
- TESPA1 (thymocyte expressed, positive selection associated 1)
- THBS3 (thrombospondin 3)
- THEM4 (thioesterase superfamily member 4)
- TNFRSF25 (TNF receptor superfamily member 25)
- TOMM7 (translocase of outer mitochondrial membrane 7)
- TSHZ2 (teashirt zinc finger homeobox 2)
- TSPYL2 (TSPY like 2)
- TSSK3 (testis specific serine kinase 3)
- TUBE1 (tubulin epsilon 1)
- TXLNG (taxilin gamma)
- UNC119B (unc-119 lipid binding chaperone B)
- USP36 (ubiquitin specific peptidase 36)
- UTP14A (UTP14A small subunit processome component)
- UTP14C (UTP14C small subunit processome component)
- VSIG1 (V-set and immunoglobulin domain containing 1)
- ZDHHC2 (zDHHC palmitoyltransferase 2)

Gene set: PMC3728595-srep02327-s1.pdf-1622-IRF3 IRF3
Study: PMC3728595
